Set: LS180
Species: Homo sapiens
Database: Harmonizome dataset DepMap CRISPR Gene Dependency
Link: https://depmap.org/portal/cell_line/ACH-000957
Set type: cell line
Association: gene-cell line associations by sensitivity of cell line to gene knockdown
Measurement: relative cell proliferation

Genes (230):
OR3A1, OR5AN1, OR5B2, NMU, RIPPLY1, HBD, HES1, ZBTB8A, MARCHF8, OR5W2, OR9A4, ZNF33B, PLK5, OR5B21, OR4M1, TNS4, OR2M2, DMXL1, OR13C8, OR8D1, PDLIM1, SPATA31A3, NFATC3, RNASE4, IMPG1,
HAPLN1, ROPN1B, RPL22L1, WRN, MAD1L1, ZWILCH, BOD1L1, MYLIP, EXOG, C5orf34, ZAR1, TERF2IP, CSTL1, GSK3B, MTHFD2L, WFDC10B, MKLN1, TCF7L2, HERC3, FRYL, BMPR2, CCL1, ZNF189, COMMD8, COXFA4L2,
OR5A2, IQCF3, UBE2D4, NRL, MTX2, KRTAP19-7, SCN3B, IQCF5, OR5D16, FERMT3, CD46, OR4A5, ALLC, MPPE1, ZNF699, TMEM130, BEND4, SCGB1D2, TTC7A, CYP27C1, DPY19L1, LCE4A, CEP135, KCTD8, CTNNB1,
C16orf89, ZNF446, RCVRN, MDM4, RBM18, SPMAP2L, UGT2B7, ABRAXAS1, OR8H1, GPSM2, SNX5, CD1E, RASL10B, ASNS, STEEP1, HHIP, C1orf105, TULP2, LCN8, DBT, OR5B3, CAST, KRT24, GPSM3, MANSC4,
TGIF1, PSENEN, PLEKHS1, NOTCH1, CEP350, CPD, OR9G4, GSK3A, ZNF736, CFAP44, MARCHF1, MRO, LBHD1, UBE2Z, FREM2, PLPPR5, KICS2, OR5AC2, FERMT1, DET1, ITGA9, OR5A1, GLUL, RNF212B, KRTAP19-3,
STAU1, TMEM70, NMS, CEND1, FRG2C, OR51S1, EIF2AK4, MYB, TRIP13, ZFP57, OR5AP2, MUCL1, RNF183, SLC35F5, SURF1, NUDT15, STK39, TEKT1, COP1, WNT10B, VAMP8, STMN2, DAXX, COQ10B, THTPA,
APOL3, ANKRD65, DDX19A, SLC6A6, OR5D14, CPE, SLC31A1, RIOX2, ILDR2, TICAM2, FER, ANKRD17, SENP7, APOC1, NEK1, PON1, CA1, TSPAN11, GPR137C, CGGBP1, CKS2, COL19A1, OR51B4, IL17F, ZIK1,
MOS, OR6B1, STX19, PLN, DDX43, ATP5MC2, SLC35G3, RABL2B, PACSIN3, TXNRD2, RHO, OR7G3, ATP5PO, PPM1D, MYT1L, HEMK2, SREBF1, NDUFAF7, PALB2, NDUFV2, SEPTIN14, TMEM242, ARHGAP33, GSX2, GNPNAT1,
PPEF2, UNC119, NARS2, RBM23, GAPT, OR6F1, RSPH14, BRCA2, JTB, WFDC10A, SLC13A2, GABRB3, MICOS13, PTGIS, LRFN3, GGTLC1, MPHOSPH8, SOX9, REG4, LENEP, TRNAU1AP, OR10K2, XRCC4, SLC25A40, ZBTB12,
PRADC1, TUBA3E, KNTC1, CREB3, CCDC34
